Organism: Mus musculus
Source: miEAA, miRTarBase mature

microRNAs (3):
mmu-miR-450b-3p, mmu-miR-3100-5p, mmu-miR-1264-3p

microRNA set: Ppp2r3c
